KLF11
Homo sapiens, miEAA, NPInter mature

microRNAs (39):
- hsa-miR-338-3p
- hsa-miR-924
- hsa-miR-33a-3p
- hsa-miR-1287-5p
- hsa-miR-17-3p
- hsa-miR-2053
- hsa-miR-624-3p
- hsa-miR-142-3p
- hsa-miR-646
- hsa-miR-888-3p
- hsa-miR-3158-3p
- hsa-miR-1264
- hsa-miR-330-3p
- hsa-miR-873-5p
- hsa-miR-548p
- hsa-miR-582-3p
- hsa-miR-944
- hsa-miR-526b-3p
- hsa-miR-485-3p
- hsa-miR-1207-3p
- hsa-miR-4291
- hsa-miR-3120-3p
- hsa-miR-224-3p
- hsa-miR-93-3p
- hsa-miR-606
- hsa-miR-494-3p
- hsa-miR-545-3p
- hsa-miR-20a-3p
- hsa-miR-519d-3p
- hsa-miR-590-3p
- hsa-miR-588
- hsa-miR-106a-3p
- hsa-miR-5590-3p
- hsa-miR-518c-3p
- hsa-miR-383-5p
- hsa-miR-106b-3p
- hsa-miR-20b-3p
- hsa-miR-1324
- hsa-miR-4317
